Gene set: height
Species: Homo sapiens
Database: Harmonizome dataset GeneRIF Biological Term Annotations
Description: The distance from the sole to the crown of the head with body standing on a flat surface and fully extended. (Experimental Factor Ontology, EFO_0004339)
Set type: biological term
Association: gene-biological term associations from literature-supported statements describing functions of genes
Measurement: association by literature curation

Genes (78):
NPPC, JAZF1, TAS2R38, PLIN4, CYP2C9, PIK3CG, SFRP4, FAM111A, ITGA2, NEDD4L, MKI67, VKORC1, ITGB1, NPR3, IGFBP1, RB1, ACTL7A, GH2, GP6, ANKH, AR, P2RY11, SUPT3H, AGTR1, MC4R,
PTPN11, VDR, CYP21A2, BRCA2, HMGA2, IGFBP3, BRCA1, GHRL, IGF1, FBN1, DHCR7, IL4, LHX3, QSOX2, ITGA2B, ADIPOQ, LEP, ACAN, CYP19A1, GHR, PPARD, TNFSF11, SHOX, ARHGAP44, LIN28B,
CTNNBL1, SIRT2, NADSYN1, IGFBP2, GRIN1, ESR1, APP, CCL2, ZBTB38, LCT, GRIN3A, TNF, GHRHR, IGFALS, FNDC5, GH1, PDE8B, GDF5, SOCS2, ESR2, CYP17A1, ITGB3, RUNX2, CST3, GHSR,
IGF2, PPARG, ITM2A
